# negative regulation of protein localization to cell cortex

Organism: Rattus norvegicus
Source: Gene Ontology annotations
Aspect: biological process
Evidence codes: IEA electronic annotation; ISO sequence orthology

Any process that stops, prevents or reduces the frequency, rate or extent of protein localization to cell cortex.

Genes annotated directly (1):
- Sapcd2 (suppressor APC domain containing 2): involved in, IEA; ISO

Identifier: GO:1904777
Synonyms: down regulation of protein localisation to cell cortex; down regulation of protein localization to cell cortex; down-regulation of protein localisation to cell cortex; down-regulation of protein localization to cell cortex; downregulation of protein localisation to cell cortex; downregulation of protein localization to cell cortex
Parent terms: is a negative regulation of protein localization to cell periphery; is a regulation of protein localization to cell cortex
Regulates: negatively regulates protein localization to cell cortex
